epilepsy with generalized tonic-clonic seizures
Homo sapiens, Rat Genome Database disease ontology annotations

An adolescence-adult electroclinical syndrome starting in adolescence exhibiting generalized tonic-clonic seizures as the only seizure type.

Identifier: DOID:7725
Synonyms: cryptogenic tonic-clonic epilepsies; Cryptogenic Tonic Clonic Epilepsy; Epilepsy, Tonic-Clonic; Familial Tonic-Clonic Epilepsies; Familial Tonic Clonic Epilepsy; GENERALIZED TONIC-CLONIC SEIZURES
Parent terms: is a adolescence-adult electroclinical syndrome; is a generalized epilepsy
Evidence codes: EXP inferred from experiment; IAGP association of genotype and phenotype; IEP expression pattern; ISO sequence orthology

Genes annotated directly (24):
- BCHE (butyrylcholinesterase): EXP from CTD PMID:15121994
- BDNF (brain derived neurotrophic factor): EXP from CTD PMID:16023256
- CYP2D6 (cytochrome P450 family 2 subfamily D member 6 (gene/pseudogene)): EXP from CTD PMID:16835697
- DYNC1H1 (dynein cytoplasmic 1 heavy chain 1): IAGP from ClinVar PMID:25741868
- FGF2 (fibroblast growth factor 2): EXP from CTD PMID:16023256
- HBEGF (heparin binding EGF like growth factor): EXP from CTD PMID:16023256
- KCNA1 (potassium voltage-gated channel subfamily A member 1): ISO PMID:22206926
- KCNJ10 (potassium inwardly rectifying channel subfamily J member 10): ISO PMID:23603404
- LGI1 (leucine rich glioma inactivated 1): ISO PMID:30813600
- LIG1 (DNA ligase 1): ISO PMID:30813600
- NEFH (neurofilament heavy chain): IEP PMID:22509781
- NES (nestin): EXP from CTD PMID:16137769
- NEU1 (neuraminidase 1): IAGP from ClinVar
- NGF (nerve growth factor): EXP from CTD PMID:16023256
- NTF3 (neurotrophin 3): EXP from CTD PMID:16023256
- OXT (oxytocin/neurophysin I prepropeptide): EXP from CTD PMID:4988877
- PCDH19 (protocadherin 19): IAGP from ClinVar
- POMC (proopiomelanocortin): EXP from CTD PMID:4371370
- PPP3CA (protein phosphatase 3 catalytic subunit alpha): IAGP from ClinVar PMID:25741868
- SCN1A (sodium voltage-gated channel alpha subunit 1): IAGP from ClinVar
- SCN2A (sodium voltage-gated channel alpha subunit 2): IAGP from ClinVar; IAGP from ClinVar PMID:12620097
- SNAP25 (synaptosome associated protein 25): IAGP from ClinVar PMID:25741868
- STXBP1 (syntaxin binding protein 1): IAGP from ClinVar PMID:28492532
- ZNF142 (zinc finger protein 142): IAGP from ClinVar PMID:25741868
